Compound: AUM-302
Species: Homo sapiens
Database: Probes & Drugs

Targets (10):
- TTK (TTK protein kinase): biochemical pActivity 9.05
- PIK3CB (phosphatidylinositol-4,5-bisphosphate 3-kinase catalytic subunit beta): biochemical pActivity 9.51
- MTOR (mechanistic target of rapamycin kinase): biochemical pActivity 7.13
- PIK3CG (phosphatidylinositol-4,5-bisphosphate 3-kinase catalytic subunit gamma): biochemical pActivity 9.77
- PIM3 (Pim-3 proto-oncogene, serine/threonine kinase): biochemical pActivity 8.24
- PIM2 (Pim-2 proto-oncogene, serine/threonine kinase): biochemical pActivity 8.1
- PIK3CA (phosphatidylinositol-4,5-bisphosphate 3-kinase catalytic subunit alpha): biochemical pActivity 9.57
- PIK3R1 (phosphoinositide-3-kinase regulatory subunit 1): biochemical pActivity 9.89
- PIM1 (Pim-1 proto-oncogene, serine/threonine kinase): biochemical pActivity 7.65
- PIK3CD (phosphatidylinositol-4,5-bisphosphate 3-kinase catalytic subunit delta): biochemical pActivity 9.89
